Organism: Danio rerio
Source: Alliance of Genome Resources disease annotations
Evidence codes: IEA electronic annotation

Associated genes (3):
- cyp26a1 (cytochrome P450 family 26 subfamily A member 1): marker via orthology, IEA based on CYP26A1 (Hsa)
- gpx3 (glutathione peroxidase 3): implicated via orthology, IEA based on GPX3 (Hsa)
- gpx7 (glutathione peroxidase 7): implicated via orthology, IEA based on GPX7 (Hsa)

Disease: Barrett's adenocarcinoma
Identifier: DOID:7941
Synonyms: adenocarcinoma arising in Barrett's mucosa; Barrett adenocarcinoma
Parent terms: is a esophagus adenocarcinoma
